ETV2 (ETS variant transcription factor 2)
Homo sapiens, ChEA3 tissue library, other lower GI

Content: genes co-expressed with the factor in samples of this tissue

Co-expressed genes (300):
C19orf53, TMEM256, POP7, CUTA, MRPL53, TIMM17B, POP5, CHCHD5, TIMM8B, SCAND1, NMRAL1, DGUOK, MRPL55, UQCC3, EMC6, EIF4EBP3, FMC1, COPS9, ZCRB1, RPP21, MRPS24, TRAPPC6A, SELENOH, ISOC2, RPL26L1,
ATOX1, RNF181, SWI5, WDR25, COX8A, TOMM7, MRPL27, NDUFC2-KCTD14, NDUFB11, CCDC124, CIAO2B, PSMB5, DPM3, APRT, NOP10, NDUFA12, WDR83OS, SPCS1, NAA38, NTHL1, RNASEK, PTRH2, DMAC1, ANAPC11, NDUFAF3,
MRPS11, NDUFA13, MRPL2, NDUFA2, NDUFA11, NDUFB7, SNRPD3, MRPL40, BCKDHA, NDUFS3, UXT, PYM1, ERCC1, NUDT1, MRPL43, C11orf98, CCDC51, NBDY, NHP2, PTRHD1, ATP5MC1, MRPL23, BTF3, PRDX4, ANAPC15,
LSM7, BAD, RABGGTA, SF3B6, NDUFS5, ZNF593, LAMTOR2, NUDT5, THAP7, RABAC1, MRPL34, ROMO1, ACYP1, NELFE, MYL6B, MICOS13, EMC4, SNRNP25, ATRAID, NDUFB8, MRPL17, HCFC1R1, LSM2, TRAPPC1, TMSB4XP4,
RP11-977G19.10, SNRPC, MRPL24, SSNA1, ASCC1, HINT1, UBL5, EXOSC4, NDUFS8, MRPS21, COMMD3-BMI1, LAMTOR1, FIS1, GNG5, NOSIP, DNAJC19, AIMP2, NEDD8, PAM16, DCTN3, LSM10, NME3, TIMM13, LAMTOR4, RP11-644F5.10,
PNKD, SDR39U1, NDUFB2, IFI27L1, ATP5MF, BOLA2B, ALG3, TMEM258, KRTCAP2, COX14, MRPL52, DRAP1, METTL1, POLR2L, ELOF1, TXNDC17, REX1BD, SNRPD1, MLST8, ATP5PO, TRAPPC3, HAX1, DAD1, IDH3G, STRA13,
UQCC2, PMF1, NUBP2, BLOC1S1, UQCR11, POLR2F, PEX39, TXN2, MRPL12, NDUFA6, COXFA4, TOMM6, UBA52, ANKRD13C-DT, GFUS, NUDT2, DDT, MRPL57, MIEN1, EMC9, MTX1, SSR4, GRPEL1, TZMP1, ZMAT5,
FAU, C19orf25, POLR2G, SMDT1, MVB12A, RPA3, DRG1, RPS15, PSMB7, NDUFA8, COX6C, PRDX6, C12orf57, SERF2, ZNRD2, PHPT1, DNAJC4, PSMB2, TMEM208, IMP4, AP2S1, SMIM7, CCDC167, MRPL54, MRPL51,
POLR2I, PSMB3, BLVRB, COMMD1, NDUFB6, ARL2, ATP6V1F, PIN1, COX6A1, RTL8A, MRPL11, ELOB, DPM2, TMEM141, TAF11, ARF5, ATP6V1G1, EIF3G, RP11-195F19.5, COA4, YIF1A, RPL18, UBXN1, COPE, COX7A2,
ALKBH7, SIL1, RBX1, MED11, DDA1, BSCL2, COX7C, TEX264, TBCC, MRPL14, MRPS16, PSMB1, WBP1, SNRPB2, SH3BGRL3, PPIH, ADRM1, SNU13, DCXR, JOSD2, GSTZ1, CHCHD1, ZFPL1, PSMB6, LSM3,
VPS28, PARK7, NSMCE1, SGF29, PDRG1, SNRPD2, POP4, MRPS12, ACOT2, MGMT, ATP5PF, SELENOW, RAB24, TECR, COX5B, SERF1B, AURKAIP1, MRPL22, RNASEH2C, TSSC4, DDX49, UQCR10, UQCRQ, CKLF, LENG1,
TMEM219, TMEM205, PSMG3, PQBP1, SNX17, RPL36, HDDC2, FDXR, MRPL58, SPATC1L, HSD17B10, PYCR1, MRPL20, BANF1, ZNHIT1, COX4I1, RPS13, ATP5F1E, DGCR6L, ALKBH4, BLVRA, NDUFB10, NDUFC1, FIBP, BOLA3
